Organism: Homo sapiens
Source: Biocyc, Enrichment Map gene sets

Genes (2):
AOC1, HNMT

Pathway: histamine degradation
Identifier: PWY-6181
